# DMRT1 (doublesex and mab-3 related transcription factor 1)

Organism: Homo sapiens
Source: ChEA3 tissue library, retina
Content: genes co-expressed with the factor in samples of this tissue

Co-expressed genes (300):
GDNF, C6orf141, ANKRD30BP2, SP140, TIPE1, STARD8, PROSER3, RPS6P20, PRR19, SWSAP1, FAAP24, PTRH1, CYP27C1, TIE1, CNIH3, IL21R, RAD9B, SERPINA9, POLR3K, FRG2, CENPM, CTC-543D15.1, EXOC3L2, RP11-467J12.4, RP11-177B4.1,
IZUMO2, MC3R, TMEM156, MRPS17P1, HRH4, CAPSL, NUTM1, LAT, POLR1G, HAMP, MTND6P3, CCNYL2, SOAT2, AP003068.18, CCR4, AC092162.2, OR10K2, VENTXP4, RP11-693N9.2, CCL3, LPIN1, GINS3, RP11-492D6.3, SLC36A2, KLF17,
WNT9B, TIPE3, CD300LD, RP11-58E21.1, EPHA1, ADGRE1, COL6A4P1, RP3-499B10.3, HNRNPA3P4, SCGB2A2, BPIFA4P, PIPSL, SSX1, GTSF1, KLRK1, CTRC, DGKA, LDLRAD1, AICDA, RGSL1, DCDC2C, CDHR4, G6PC1, TMEM52B, CTD-2613O8.1,
MTND2P33, RP11-466F5.6, PSMD9, CTB-23I7.1, NLRP11, AC110926.4, SPMIP11, RILPL2, ARHGAP22, MEFV, LINC03042, TNFRSF13C, LPO, HAL, RNF125, CCL16, TMPRSS13, AGBL1, MTAP, KB-1980E6.2, DMBT1L1, PSMB9, RILPL1, IL36B, TARM1,
LRRC25, IQCF1, RAET1E, AC005086.2, PATL2, RAG1, ACSM5, HAUS8, PLA2G4D, LILRB5, MARK2P4, COLEC10, CCDC162P, MTND4P24, SSX2B, HAP1, MAPK13, VN2R3P, MTND1P14, CD226, RP11-98P2.1, CDKL1, ADCY4, AC027612.6, AKAP4,
RP11-2I17.1, CLDN14, CTD-2132H18.5, DAPK2, AC092933.4, POTEI, EEF1AKMT3, MUCL3, RP3-454G6.2, EFCAB11, GPX6, MTCO1P48, MTND6P20, MTND5P14, GOLGA6L2, OR1J4, TMEM105, RP11-536C10.13, OR52E8, SLC36A3, ZNF90P3, HSP90AB7P, SPDYE22P, RERGL, MGAT4EP,
SIGLEC11, CA6, AKR1B10P2, ATP5MGL, CD22, RP1-130L23.1, PRR30, FCN1, ACSM3, CDK15, FCF1, OR1C1, AC016712.1, ARGFX, ZNF969P, KRT42P, CYLC2, CCL5, SYCP1, ANKS4B, AL049794.1, KLK2, GRAP2, RP11-88L20.1, MTND5P19,
ZC3H12D, FBXL18, MTND5P8, LYPD8, RP11-294C11.8, OR52W1, NBPF21P, OR5I1, IGHVII-30-43, MTND3P2, IQCJ, DNAJC5B, RPL21P135, TRIM72, GEMIN6, CTD-2369P2.10, UBE2L5, AC083899.1, C1orf105, LECT2, EXOC3L4, RP11-15B24.5, CRTAM, MTND4P23, GOLGA6L1,
PLAUR, SPC25, COL6A5, BAGE2, AL354828.1, ANKEF1, ACTG1P17, FFAR4, CYP3A43, ANKRD44, RP11-15G8.1, BTBD19, MTND2P24, GDPGP1, FLT3LG, IKZF3, UGT1A1, NPAP1P2, RP11-16E18.1, CD180, BTBD7P1, MTND4LP17, CACNG8, GAGE1, TLX1,
CLPS, LL22NC03-80A10.11, MYCBPAP, PLEKHA8P1, IFI44L, TERB1, HNRNPA1P73, AC138517.4, PRSS40A, ARL11, TRAPPC3L, RP11-432M8.5, SLC15A1, RP1-223H12.5, PLIN5, ITK, IL5RA, AC005281.1, RP11-1348G14.1, KLB, PCDHB1, MC2R, HTR3A, CCL22, AC093166.3,
MTND1P11, MOGAT3, C1orf167, FBXO40, CYP1A2, TRIM66, ARHGEF38, SLC28A2, PBOV1, DNASE1L3, SCUBE2, GGT3P, FAM110D, MTND2P21, ESCO2, ADIPOQ, CTD-2026D20.3, DUX4, MTND1P22, RP11-362F19.2, COA8, TREML2, RP11-15J23.1, AC156455.2, MUC2,
NR1H4, RP11-169D4.4, HSD17B13, NKAP, DRC7, ITIH6, UGT1A7, RAB6C-AS1, RP11-104C4.6, DNTTIP2, MTND4P30, LAIR1, HMGB1P32, MS4A8, TMEM78, IL1B, HMGB1P8, RP11-353N4.5, FAM169BP, RP11-507M3.1, AC098614.3, SLC44A3-AS1, MTCO1P9, HSH2D, YWHAQP5
